internode region of axon
Sus scrofa, Gene Ontology annotations

An axon part that is located between the nodes of Ranvier and surrounded by compact myelin sheath.

Identifier: GO:0033269
Synonyms: internode
Parent terms: is a cellular anatomical structure; part of main axon
Aspect: cellular component
Evidence codes: IBA biological aspect of ancestor; IEA electronic annotation

Genes annotated directly (3):
- MBP (myelin basic protein): is active in, IBA
- ERMN (ermin): is active in, IBA | located in, IEA
- TUBB4A (tubulin beta 4A class IVa): located in, IEA
